Organism: Homo sapiens
Source: ChIP-Atlas target genes
Method: ChIP-seq peaks within 1 kb of the transcription start site, averaged over public experiments; at most 1,000 genes are listed

Genes ranked by mean peak score (223):
FOXF2, HOXC8, HOXC9, SIX2, NKX2-1, HOXB5, FOXD2, EVX2, FOXF1, NME8, EMX2, TBX2, SIX3, SOX14, HOXB9, PGK1, HOXA11, HOXD10, HOXC5, OTX1, FOXC1, HOXC13, IHH, HOXA9, CDK5R2,
NR2F2, CDK6, PRDM12, HOXC6, HOXC10, FOXL2NB, FOXL2, NFIX, PAXBP1, FEZF1, HOXC11, HOXB8, HOXD11, FOXC2, SOX1, HOXA2, DLX3, KCNK12, ANKRD63, PHOX2B, HOXD9, GRHL2, SOX9, HOXA7, PAH,
ASCL1, NKX2-4, ASIC4, ONECUT1, RUNX2, POU3F2, DLX6, HOXC4, TCF4, GRM7, PLXND1, HOXB4, HOXC12, GSX1, TWIST2, EVX1, PAX2, SKOR1, RTN4RL1, HOXD8, NPTX1, CDKN2C, HOXA13, CNTFR, SIM2,
SHC3, CAVIN1, MAML3, FOXE3, HNF1B, PAX3, HOXA4, FOXB1, FGF9, HOXA6, NR2E1, FAM43B, DMRT2, HOXA5, RUNX3, PAX9, HELT, CEBPA, FOXE1, ADRB1, NRN1, ZIC4, WNT10A, PRKG1, PAX6,
INAFM2, PRDM16, AGAP2, EGR3, ALX4, SIX6, TMEM178A, WNT5A, TLX1, SLC22A4, SIX1, SHISA6, MAF, NKX1-1, FLNC, PRDM13, FOXL1, PLXNA4, NOL4, SLC35D3, SMARCA2, FGF5, PKDCC, POU3F1, HAND1,
CAMK2N1, TBR1, LHX6, EBF1, DLX1, FRZB, NTN1, IRX5, COL6A1, HAND2, MAFA, ADAMTS2, PPP1R9B, ISL1, PLEKHH3, PLXNC1, SMARCD3, KCTD1, UBE2QL1, C11orf96, BMP7, ASAP2, TMEM178B, TWIST1, FLT1,
FOXQ1, TAL1, WNT3, TBXT, OXTR, WT1, FOXI3, COL12A1, LHX1, PAPPA, KCNJ8, FOXB2, RASGRF1, DBX1, MAFB, ISL2, TFAP2A, C1QL1, GRID1, IRX2, IRX2-DT, PRRX1, HOXB6, ZIC2, OTP,
LHFPL3, BCL11A, FZD1, ZNF536, MEIS1, VSX2, GRIK3, POU4F3, HS3ST3B1, H2BC26, H2AC25, KCNQ4, GHSR, SOX21, PCDH7, MAP3K21, KCND3, ASPNAT, HPSE2, HOXB1, PAX1, OLIG3, NOL4L, GABBR2, CABP7,
C1QL3, DRGX, ABHD15, TRIL, LBX1, CA10, NRG1, GBX2, ATOH8, TMEM271, SHOX2, DIO3, ADGRB1, HR, PTH1R, NRG2, VAX1, TLK2, FEZF2, EBF3, ADRA1B, JPH1, CACNG4

Factor: AEBP2 (AE binding protein 2)
